Set: Tuberculosis, Drug-Resistant
Species: Homo sapiens
Database: Enrichr library DisGeNET
Set type: genes associated with a disease
Resource: https://www.disgenet.org

Genes (18):
ABCB1 AHSA1 AIMP2 CRK DST GRAP2 INHA MAPK1 MAPK14 MT1JP NCAPG2 POLA1 POLDIP2 PTGS2 RHOF RNF19A RNF34 SIT1
